Gene set: Pheochromocytoma
Species: Homo sapiens
Database: Enrichr library Rare Diseases AutoRIF ARCHS4 Predictions
Set type: genes associated with a disease
Resource: https://amp.pharm.mssm.edu/geneshot/

Genes (200):
RAPGEF1, KIAA2013, SPSB1, RAB1B, CTSZ, ILRUN, HNRNPUL1, MGAT4B, DLST, SEPTIN9, BCL3, SCAF1, MFN2, CENPB, CEBPB, H6PD, MYO9B, ZC3H12A, GNB1, AP1B1, MAFG, SEC61A1, ABCD1, CLPTM1, DNM2,
FAM120A, CAPN1, GNB2, GPR107, ZNF865, ABCC1, ATXN7L3, IGF2R, TPCN1, PPP1R12C, ERGIC1, KHNYN, MOGS, SUPT6H, TOM1, NFE2L1, REXO1, TAOK2, LASP1, CTSA, ZC3H7B, GRINA, AKT1S1, ZDHHC5, BAG6,
OGFR, SZRD1, TICAM1, PPP6R1, CMTR1, SURF4, SMG5, TRIP10, INTS1, GAA, FURIN, ELF4, TFE3, CAPNS1, ATRN, FLII, RAB35, APH1A, MINK1, NACC1, LAMP1, LRRC59, TNS3, ARHGEF2, NELFB,
SNX9, LMNA, DNAJC5, SBF1, PTPN23, TIMP2, B4GALT5, GAK, NFKB2, CERS2, TGOLN2, PRKCSH, EHD1, KDM5C, PTPA, BLTP2, ISY1-RAB43, TPD52L2, PRKACA, USF2, CLCN7, ALDH4A1, CAPZB, IER3, FOSL2,
PFKFB3, ARL8A, WDR1, ACADVL, NAGLU, RAB5C, NDST1, SQSTM1, MAPKAPK2, TBC1D9B, ATP1A1, PNPLA6, KIF1C, PPP1R9B, CIC, ACTN4, SLC39A7, SLC66A2, PLXNB2, SEC16A, PPIF, NIBAN2, TNIP1, SIRPA, SDF4,
TJP2, NOP9, RXRA, CARM1, FBRS, MGAT1, ZSWIM8, KLF16, WDR81, CHMP4B, STK40, ICAM1, PHRF1, HDLBP, INF2, EIF4G1, NUCB1, P4HB, PIM3, ERF, ESRRA, MYH9, NCOR2, PPARD, GANAB,
SLC12A4, SH3BP5L, TMEM63B, EHBP1L1, CLUH, GRN, RPS6KA4, SBNO2, TRIM25, SLC38A10, PACSIN2, RAD23B, CDC42BPB, RRBP1, TBC1D2B, NOMO1, MAFK, ARHGEF11, PRRC2A, PLEKHM2, RUSF1, SLC4A2, AGPAT3, UPF1, OGDH,
LRP10, RNF19B, TMEM127, PXDC1, CANT1, MAN2B1, IL13RA1, FAM168B, ANKRD52, INPPL1, TMEM259, CD81, TMBIM1, AKT1, MYO1C, TLN1, PLCB3, U2AF2, SPHK1, ANAPC2, CHPF2, ANXA11, GALNT2, TNFRSF1A, UBE2Z
